Organism: Homo sapiens
Source: ChEA3 tissue library, osteoblast
Content: genes co-expressed with the factor in samples of this tissue

Co-expressed genes (300):
NREP, TPM2, UBP1, PTPRJ, MORF4L2, MCU, POSTN, FOXS1, ACTG2, GLIPR1, KCTD1, ENDOD1, IRAG2, PTGFRN, ATP7B, LGMN, RASGRP1, NEXN, TMEM263, ACTA2, MAGED1, NACC2, LASP1, ANKRD26P1, TRPC4,
CCDC110, TES, TNFAIP1, SEC23IP, SEC23A, FBLIM1, COPB2, CTNND1, PIGS, TDG, LRRC7, ARHGEF7, RGS4, TPM1, NPAS4, NRXN3, MTMR2, NMD3, RP11-413E6.11, GNG12, CCDC186, FRMD4A, C5orf24, PLS3, CDH2,
CHSY1, SEC24A, OXSR1, CCDC81, HIF1A, USPL1, RP11-149F8.3, SUPT20H, SLMAP, ADAM19, PPP1R12A, RHOJ, LYSMD3, LMOD1, CDIN1, SHISA2, PRKAA1, GPR75, UBFD1, FAR2, ARFGAP3, PDLIM5, MED14, INPP5A, ALDH1B1,
HHIP, SNTB2, MICAL2, ADAM9, VCL, OSBP, OSBPL9, DLC1, KDM5B, USO1, SNAP23, ITGB1BP2, PHTF2, NUDT11, SRP54, ENC1, PCSK7, AADAC, KDELR3, MB21D2, ZNF423, MAGED2, SERPINH1, PPP1R15B, CLINT1,
NFXL1, RSPRY1, ENPP7P4, UBE2G1, TAX1BP1, THSD7B, DNM1L, ACTBL2, TSLIG3A, TFG, LDB3, TINAGL1, SLC24A3, SPOCD1, SMARCA1, PAWR, FBXL22, ARCN1, PCDH1, CD2AP, PEAR1, MYL7, ACTR3, FGF16, POLR3D,
CDK15, KCTD20, PDXDC1, FOXC2, CCDC190, NPTN, VASP, TAGLN, RPN2, SPOP, SSR1, SACS, ARHGAP1, KIAA1755, POLR3B, MEF2C, AMMECR1, AP1S3, ROR1, MAGED4B, TGFB2, ZNF561, TRIM6, UBE2J1, HDX,
MYL9, WDR44, DACH2, ACTN1, RP11-456N14.6, COL5A2, TRIM24, SLC10A7, GLIS1, MAML2, AXDND1, GBP1, KMT5B, COPB1, SMC5, ALDH18A1, IFFO2, FKBP14, CDK8, CNN1, LSM14A, ADAMTS12, ARF4, PAK2, STK38,
SMC6, PLEKHA2, GJA5, GARIN2, KDELR2, ARSJ, PALLD, EPS8, PLEKHG2, AP3B1, PRKAB2, CKAP4, MT1P3, SEC24D, SS18, AKIRIN1, PRRC1, WDR1, INTS13, SCFD1, NPHS2, CH17-140K24.8, AL034550.1, FERMT2, ERLEC1,
TGFB1I1, CFL2, WDFY1, LPP, LRRC71, FLI1, PMM2, GBF1, ARSH, AKAP5, GJA4, TXNDC5, RAB5A, RPSAP25, MINDY2, LYSMD1, ITPR2, MEI4, TRBC2, RPL23AP49, MYADM, KIF5B, MAGED4, NEU3, R3HDM1,
POGLUT2, IREB2, PLK2, PSME4, PPP3CC, PCDHGB4, COL4A1, SHOC2, RSU1, ETV6, PPP1R13B, GOLGA5, ATP2C1, MBNL2, MICAL1, PAICSP1, SMURF1, MPHOSPH10, TRAF5, ADGRF5, FILIP1L, GAPDHP45, FARP2, LEPROTL1, RPL23AP90,
PRR16, ZBTB18, CCDC6, SLC16A14, RPRD1A, HEATR3, MRTFA, P3H1, SMAD3, UACA, EOGT, SELENOW, ASIC1, CAV2, TRIM37, GORASP2, RP11-73M18.11, TPM4, TUSC3, ZNF711, IPPK, TRIM5, CILK1, NR2F2, COG7,
ATXN1, CHCHD4P3, RP11-141P6.1, ZNF24, OGFOD1, ARPC2, G3BP2, PRAG1, PRKAG2, C19orf73, ACTR2, ATP11C, NTN4, MAP2K4, CDH6, MED20, FYTTD1, NDEL1, RSF1, PPP2R2A, ZFP69B, XXYLT1, TYW1, ATP6V0E1P2, ZNF518B

Transcription factor: RARB (retinoic acid receptor beta)
